# FMN binding

Organism: Pseudomonas aeruginosa PAO1
Source: Gene Ontology annotations
Aspect: molecular function
Evidence codes: IBA biological aspect of ancestor; IDA direct assay; IEA electronic annotation

Binding to flavin mono nucleotide. Flavin mono nucleotide (FMN) is the coenzyme or the prosthetic group of various flavoprotein oxidoreductase enzymes.

Genes annotated directly (4):
- PA1204 (NAD(P)H-dependent FMN reductase): enables, IDA PMID:16552139
- PA4691 (sulfite oxidase subunit YedZ): enables, IBA; IEA
- PA4513 (oxidoreductase): enables, IEA; IBA
- coaC (bifunctional phosphopantothenoylcysteine decarboxylase/phosphopantothenate synthase): enables, IEA; IBA

Genes annotated directly: enables, IEA (30):
- PA3493 (electron transport complex subunit G)
- PA3723 (FMN oxidoreductase)
- pdxH (pyridoxine/pyridoxamine 5'-phosphate oxidase)
- dgcA (dimethylglycine catabolism protein DgcA)
- fadH2 (2,4-dienoyl-CoA reductase)
- nqrC (Na(+)-translocating NADH-quinone reductase subunit C)
- phzG2 (pyridoxamine 5'-phosphate oxidase)
- PA4986 (oxidoreductase)
- PA3435 (flavodoxin)
- wrbA (NAD(P)H dehydrogenase)
- PA1644 (hypothetical protein)
- morB (morphinone reductase)
- PA0840 (oxidoreductase)
- xenB (xenobiotic reductase)
- PA4852 (hypothetical protein)
- PA3129 (tRNA-dihydrouridine synthase C)
- lldD (L-lactate dehydrogenase)
- PA2716 (FMN oxidoreductase)
- PA2795 (tRNA-dihydrouridine synthase A)
- azoR1 (FMN-dependent NADH-azoreductase AzoR)
- phzG1 (pyridoxamine 5'-phosphate oxidase)
- hpaC (4-hydroxyphenylacetate 3-monooxygenase small subunit)
- azoR2 (FMN-dependent NADH-azoreductase)
- nosR (regulatory protein NosR)
- azoR3 (FMN-dependent NADH-azoreductase)
- fadH1 (2,4-dienoyl-CoA reductase)
- lldA (L-lactate dehydrogenase)
- nqrB (Na(+)-translocating NADH-quinone reductase subunit B)
- PA1334 (oxidoreductase)
- nuoF (NADH dehydrogenase I subunit F)

Identifier: GO:0010181
Synonyms: flavin mononucleotide binding
Parent terms: is a ribonucleotide binding; is a anion binding
